Organism: Rattus norvegicus
Source: miEAA, miRWalk GO mature

microRNAs (5):
rno-miR-1-3p, rno-miR-133b-3p, rno-miR-206-3p, rno-miR-320-3p, rno-miR-378a-3p

microRNA set: GO0045740 positive regulation of dna replication
